Phenotype: anastomosis between internal carotid artery and basilar artery
Species: Mus musculus
Database: Mouse Genome Informatics, Mammalian Phenotype annotations of single-gene genotypes
Description: any anomalous cross-connection between the basilar artery and the internal carotid artery
Identifier: MP:0014000
Parent terms: is a abnormal internal carotid artery morphology; is a abnormal basilar artery morphology

Genes whose perturbation gives this phenotype (6):
- Rala (Ras like proto-oncogene A): Rala<tm1a(EUCOMM)Wtsi>/Rala<tm1a(EUCOMM)Wtsi>
- Pth1r (parathyroid hormone 1 receptor): Pth1r<tm1a(EUCOMM)Hmgu>/Pth1r<tm1a(EUCOMM)Hmgu>
- Crim1 (cysteine rich transmembrane BMP regulator 1): Crim1<em1(IMPC)Wtsi>/Crim1<em1(IMPC)Wtsi>
- Setd5 (SET domain containing 5): Setd5<tm1a(EUCOMM)Wtsi>/Setd5<+>
- Rpgrip1l (Rpgrip1-like): Rpgrip1l<tm1a(EUCOMM)Wtsi>/Rpgrip1l<tm1a(EUCOMM)Wtsi>
- B9d2 (B9 protein domain 2): B9d2<tm1a(EUCOMM)Wtsi>/B9d2<tm1a(EUCOMM)Wtsi>
